# DLL3

Organism: Homo sapiens
Source: Harmonizome dataset Pathway Commons Protein-Protein Interactions
Set type: interacting protein
Association: protein-protein associations from low-throughput or high-throughput protein-protein interaction data
Measurement: association by data aggregation

delta-like 3 (Drosophila). This gene encodes a member of the delta protein ligand family. This family functions as Notch ligands that are characterized by a DSL domain, EGF repeats, and a transmembrane domain. Mutations in this gene cause autosomal recessive spondylocostal dysostosis 1. Two transcript variants encoding distinct isoforms have been identified for this gene. [provided by RefSeq, Jul 2008] (NCBI Entrez Gene Database, 10683)

Genes (9):
NOTCH1, JAG1, DLL1, ADAM17, NRF1, MFNG, RBPJ, RBPJL, LFNG

Link: http://www.ncbi.nlm.nih.gov/gene/10683
